# ABarappp

Organism: Caenorhabditis elegans
Source: Alliance of Genome Resources curated wild-type expression

embryonic cell

Genes expressed here (4):
- hlh-2 (Helix-loop-helix protein hlh-2): (Nematoda Life Stage, immunohistochemistry) PMID:9187144
- cnd-1 (Neurogenic differentiation factor 1): (Nematoda Life Stage, in situ reporter) PMID:18587405
- egl-18 (Putative transcription factor egl-18): (Nematoda Life Stage, in situ reporter) PMID:11532911
- elt-6 (Transcription factor elt-6): (Nematoda Life Stage, in situ reporter) PMID:11532911

Identifier: WBbt:0006524
Parent terms: is a embryonic cell
